# Dorsal Excitatory Neuron 6, spinal cord

Organism: Homo sapiens
Source: Human Reference Atlas ASCT+B tables
Organ: spinal cord
References: https://doi.org/10.1016/j.neuron.2023.01.007

Gene markers (3):
PDE11A, NMUR2, RELN

Located in: lumbar spinal cord dorsal horn
